Organism: Homo sapiens
Source: MSigDB 2026.2.Hs, GO biological process

Members (22):
TCTN2, CC2D2A, B9D2, NPHP1, IQCB1, CEP290, SPATA7, CC2D2B, TMEM67, TCTN3, TMEM231, B9D1, NPHP4, AHI1, MAPK15, TMEM216, RPGRIP1L, TMEM107, TMEM237, MKS1, TCTN1, TMEM17

Set: GOBP_PROTEIN_LOCALIZATION_TO_CILIARY_TRANSITION_ZONE
protein localization to ciliary transition zone
Exact source: GO:1904491
